nucleotidyltransferase activity
Mus musculus, Gene Ontology annotations

Catalysis of the transfer of a nucleotidyl group from one compound (donor) to another (acceptor).

Identifier: GO:0016779
Parent terms: is a transferase activity, transferring phosphorus-containing groups
Child terms with annotated genes: polyribonucleotide nucleotidyltransferase activity (1); deoxycytidyl transferase activity (1); DNA polymerase activity (27); L-threonylcarbamoyladenylate synthase activity (1); adenylyltransferase activity (35); cytidylyltransferase activity (9); guanylyltransferase activity (9); uridylyltransferase activity (7); RNA polymerase activity (25); template-free RNA nucleotidyltransferase activity (1); diadenylate cyclase activity (1); cyclic GMP-AMP synthase activity (1)
Aspect: molecular function
Evidence codes: IBA biological aspect of ancestor; IEA electronic annotation; ISO sequence orthology; ISS sequence or structural similarity

Genes annotated directly (5):
- Papss1 (3'-phosphoadenosine 5'-phosphosulfate synthase 1): enables, ISS
- Mocs3 (molybdenum cofactor synthesis 3): enables, ISS; IBA; IEA; ISO
- Papss2 (3'-phosphoadenosine 5'-phosphosulfate synthase 2): enables, ISS
- Nudt5 (nudix hydrolase 5): enables, ISS; IEA; ISO
- Thg1l (tRNA-histidine guanylyltransferase 1-like (S. cerevisiae)): enables, ISO

Genes annotated directly: enables, IEA (24):
Ctu1, Ctu2, Dntt, Nmnat1, Nmnat3, Oas1a, Oas1c, Oas1e, Oas1f, Oas1h, Oas2, Oas3, Oasl1, Oasl2, Papola, Papolb, Papolg, Polb, Poll, Polm, Rev1, Trnt1, Tut4, Tut7

Further genes annotated to more specific terms (86):
Pole, Polrmt, Primpol, Pold3, Polq, Adcy7, Uap1l1, Poli, Terc, Polr1h, Polr2i, Polr2f, Rtcb, Tent4b, Gdpgp1, Galt, Crppa, Dkc1, Flad1, Polg, Zbtb8os, Kars1, Ugp2, Polg2, Pola1,
Gars1, Polr2j, Pold1, Tep1, Tent2, Gphn, Polr2a, Terf1, Polr2h, Cgas, Polr3b, Pcyt1b, Prim1, Cds2, Tert, Polk, Pold4, Polr3a, Polr3h, Polr1c, Prim2, Yrdc, Pnpt1, Cds1, Polr3k,
Poln, Tent5a, Tut1, Polr2b, Nmnat2, Crcp, Gmppb, Pcyt2, Terf2, Rngtt, Ficd, Polr2k, Polr2c, Tent4a, Polr1d, Fhit, Polr2e, Tent5d, Uap1, Mtpap, Polr1a, Polr2l, Fpgt, Pcyt1a, Oas1d,
Polh, Rev3l, Coasy, Cmas, Selenoo, Tent5c, Pola2, Tamm41, Polr1b, Tent5b, Ptges3
